TBL1X (Homo sapiens): relations recorded in curated interaction databases

TBL1X interacts with AR (BioGRID) [PMID 33640491]; ARL3 (IntAct/BioGRID) [PMID 32296183]; ATF2 (BIND) [PMID 15546613]; BAG2 (BioGRID) [PMID 33961781]; BRD4 (BioGRID) [PMID 35987950]; C6orf141 (IntAct/BioGRID) [PMID 28514442, 33961781]; CACYBP (IntAct/BioGRID/HPRD) [PMID 11389839, 25241761, 35831314]; CCL26 (BioGRID) [PMID 33961781]; CCT8L2 (BioGRID) [PMID 33961781]; CDC34 (BioGRID) [PMID 14980219]; CDK2AP1 (BioGRID) [PMID 33961781]; CORO2A (HPRD) [PMID 12628926]; CTBP1 (BioGRID) [PMID 18374649]; CTCF (BIND) [PMID 15669143]; CTNNB1 (IntAct/BioGRID/HPRD) [PMID 11389839, 18193033, 25241761, 33054136]; CUL4B (BioGRID) [PMID 34026424]; DDB1 (BioGRID) [PMID 34026424]; DGKG (BioGRID) [PMID 33961781]; DLX3 (IntAct/BioGRID) [PMID 21988832]; DNAJB1 (IntAct) [PMID 32814053]; DNAJB4 (BioGRID) [PMID 21988832]; E2F1 (BIND) [PMID 11799066, 11799067]; E2F2 (BIND) [PMID 11799066]; E2F3 (BIND) [PMID 11799066]; E2F4 (BIND) [PMID 11799066, 11799067, 15525513, 15782160].
TBL1X interacts with EEF1AKMT2 (BioGRID) [PMID 33961781]; EGLN3 (IntAct/BioGRID) [PMID 26972000]; ELAVL1 (BioGRID) [PMID 19322201]; EMD (BioGRID) [PMID 17620012]; EN1 (IntAct/BioGRID) [PMID 35140242]; ERF (BioGRID) [PMID 33961781]; FHL2 (BioGRID) [PMID 33961781]; FKBP6 (IntAct/BioGRID) [PMID 26186194, 28514442]; FOXI1 (IntAct/BioGRID) [PMID 35140242]; FOXK2 (IntAct/BioGRID) [PMID 25609649, 27773593]; FOXL1 (IntAct/BioGRID) [PMID 35140242]; GATA1 (IntAct/BioGRID) [PMID 35140242]; GATA2 (IntAct/BioGRID) [PMID 35140242]; GATA3 (IntAct/BioGRID) [PMID 35140242]; GBA1LP (BioGRID) [PMID 33961781]; GCM1 (IntAct/BioGRID) [PMID 35140242]; GID8 (BioGRID) [PMID 22939629]; GPS2 (BIND/IntAct/DIP/BioGRID/HPRD) [PMID 11931768, 12628926, 21240272, 24943844, 26070566, 26186194 and 2 more]; GUSBP5 (BioGRID) [PMID 33961781]; H2AC18 (BioGRID) [PMID 12628926]; H2AC19 (BioGRID) [PMID 12628926]; H2BC21 (BIND/BioGRID/HPRD) [PMID 12628926, 15601853]; H3-3A (BIND) [PMID 15669143]; H3-3B (BIND) [PMID 15669143]; H3C13 (BioGRID) [PMID 12628926].
TBL1X interacts with H3C14 (BioGRID) [PMID 12628926]; H3C15 (BioGRID) [PMID 12628926]; H4C1 (BIND/BioGRID) [PMID 12628926, 15601853, 30804502]; H4C11 (BIND/BioGRID) [PMID 12628926, 15601853, 30804502]; H4C12 (BIND/BioGRID) [PMID 12628926, 15601853, 30804502]; H4C13 (BIND/BioGRID) [PMID 12628926, 15601853, 30804502]; H4C14 (BIND/BioGRID) [PMID 12628926, 15601853, 30804502]; H4C15 (BIND/BioGRID) [PMID 12628926, 15601853, 30804502]; H4C16 (BIND/BioGRID) [PMID 12628926, 15601853, 30804502]; H4C2 (BIND/BioGRID) [PMID 12628926, 15601853, 30804502]; H4C3 (BIND/BioGRID) [PMID 12628926, 15601853, 30804502]; H4C4 (BIND/BioGRID) [PMID 12628926, 15601853, 30804502]; H4C5 (BIND/BioGRID) [PMID 12628926, 15601853, 30804502]; H4C6 (BIND/BioGRID) [PMID 12628926, 15601853, 30804502]; H4C8 (BIND/BioGRID) [PMID 12628926, 15601853, 30804502]; H4C9 (BIND/BioGRID) [PMID 12628926, 15601853, 30804502]; HAO2 (IntAct/BioGRID) [PMID 28514442]; HDAC1 (BioGRID) [PMID 34709266]; HDAC2 (BioGRID) [PMID 30737378]; HDAC3 (BIND/IntAct/BioGRID/HPRD) [PMID 10809664, 11931768, 12628926, 16980585, 18202150, 21258344 and 2 more]; HDAC4 (BioGRID) [PMID 27684187]; HDAC5 (IntAct/BioGRID/HPRD) [PMID 11931768, 21081666, 23752268]; HDAC7 (IntAct/BioGRID) [PMID 23752268]; HDGF (BioGRID) [PMID 35831314]; HNF1B (IntAct/BioGRID) [PMID 35140242].
TBL1X interacts with HNF4A (IntAct/BioGRID) [PMID 35140242]; HNRNPL (BioGRID) [PMID 28611215]; HORMAD2 (BioGRID) [PMID 33961781]; HP (BioGRID) [PMID 21988832]; HR (IntAct/BioGRID) [PMID 20211142]; HSD17B7P2 (BioGRID) [PMID 33961781]; HUWE1 (BioGRID) [PMID 22939629]; IL17F (BioGRID) [PMID 33961781]; IL17RA (IntAct/BioGRID) [PMID 28514442]; JUN (BIND) [PMID 15546613]; KDM1A (BioGRID) [PMID 34709266]; KHDRBS1 (BioGRID) [PMID 21988832]; KIF11 (BioGRID) [PMID 35831314]; KLF11 (IntAct) [PMID 32814053]; KLHDC3 (IntAct/BioGRID) [PMID 28514442]; LHX4 (IntAct/BioGRID) [PMID 35140242]; LRRC36 (IntAct/BioGRID) [PMID 28514442, 33961781]; LY6G5B (BioGRID) [PMID 33961781]; MECP2 (BioGRID) [PMID 28348241]; MKX (IntAct/BioGRID) [PMID 28514442, 33961781]; MYOD1 (IntAct/BioGRID) [PMID 35140242]; NANOG (BioGRID) [PMID 26687479]; NCOR1 (BIND/BioGRID/HPRD) [PMID 10809664, 10944117, 11931768, 12628926, 15601853, 18202150 and 2 more]; NCOR2 (IntAct/DIP/BioGRID/HPRD) [PMID 10809664, 10944117, 11931768, 12502735, 12628926, 21240272 and 1 more]; NFIA (IntAct/BioGRID) [PMID 35140242].
TBL1X interacts with NFIB (IntAct/BioGRID) [PMID 35140242]; NFIC (IntAct/BioGRID) [PMID 35140242]; NFIX (IntAct/BioGRID) [PMID 35140242]; NRDC (BioGRID) [PMID 22294699]; PAX6 (IntAct/BioGRID) [PMID 35140242]; PAX7 (IntAct/BioGRID) [PMID 35140242]; PAX9 (IntAct/BioGRID) [PMID 35140242]; POLR2A (BIND) [PMID 15899964]; PPARG (IntAct/BioGRID) [PMID 35140242]; PPP4R1L (BioGRID) [PMID 33961781]; PRDM1 (IntAct/BioGRID) [PMID 35140242]; RBL1 (BIND) [PMID 11799066]; RBL2 (BIND) [PMID 11799066, 15525513]; RBX1 (BioGRID) [PMID 34026424]; RCOR1 (BioGRID) [PMID 34709266, 35831314]; RELA (BioGRID) [PMID 21189284]; SERPINB2 (IntAct/BioGRID) [PMID 28514442, 33961781]; SIAH1 (BioGRID/HPRD) [PMID 11389839]; SIN3A (BioGRID) [PMID 17210713]; SKP1 (BioGRID/HPRD) [PMID 11389839, 35831314]; SMARCB1 (BioGRID) [PMID 26344197]; SMARCD1 (BioGRID) [PMID 26344197]; SMARCD2 (BioGRID) [PMID 26344197]; SMARCD3 (BioGRID) [PMID 26344197]; SNRNP40 (BioGRID) [PMID 22939629].
TBL1X interacts with SOX10 (IntAct/BioGRID) [PMID 35140242]; SOX17 (IntAct/BioGRID) [PMID 35140242]; SOX2 (IntAct/BioGRID) [PMID 35140242]; SOX5 (IntAct/BioGRID) [PMID 35140242]; SOX6 (IntAct/BioGRID) [PMID 35140242]; SP1 (BioGRID) [PMID 35831314]; SP7 (IntAct/BioGRID) [PMID 35140242]; SPATA46 (BioGRID) [PMID 33961781]; SSRP1 (BioGRID) [PMID 35271311]; TAB2 (BioGRID) [PMID 12150997]; TAF1 (BIND) [PMID 15899964]; TBL1XR1 (IntAct/BioGRID/HPRD) [PMID 12628926, 15601853, 18202150, 18374649, 21258344, 27880911 and 1 more]; TBL1Y (IntAct/BioGRID) [PMID 28514442, 33961781]; TBR1 (IntAct/BioGRID) [PMID 35140242]; TBXT (IntAct/BioGRID) [PMID 35140242]; TEAD1 (IntAct/BioGRID) [PMID 35140242]; TERF1 (IntAct/BioGRID) [PMID 21044950]; THRA (BioGRID) [PMID 17242407]; THRB (BioGRID) [PMID 10809664, 17242407]; TINF2 (IntAct/BioGRID) [PMID 21044950]; TIPARP (BioGRID) [PMID 35439318]; TKT (IntAct/BioGRID) [PMID 28514442]; TLX1 (IntAct/BioGRID) [PMID 35140242]; TLX2 (IntAct/BioGRID) [PMID 35140242]; TLX3 (IntAct/BioGRID) [PMID 35140242].
TBL1X interacts with TRIM25 (BioGRID) [PMID 29117863]; TRIM33 (BioGRID) [PMID 35831314]; TSC22D4 (IntAct/BioGRID) [PMID 26186194, 28514442, 33961781]; UBA5 (BioGRID) [PMID 33961781]; UBE2D1 (BioGRID) [PMID 14980219]; UBE2E3 (BioGRID) [PMID 18202150]; UBE2I (BioGRID) [PMID 26369384]; USP44 (BioGRID) [PMID 27880911, 32076268]; VIRMA (BioGRID) [PMID 29507755]; VSX1 (IntAct/BioGRID) [PMID 35140242]; WDR59 (IntAct/BioGRID) [PMID 28514442, 33961781]; XPO1 (BioGRID) [PMID 26673895]; ZDHHC18 (BioGRID) [PMID 30658672]; ZDHHC23 (BioGRID) [PMID 30658672]; ZRANB1 (BioGRID) [PMID 35944360].
TBL1X is in a complex with CACYBP (CORUM) [PMID 11389839]; CORO2A (CORUM) [PMID 12628926, 14527417]; GPS2 (CORUM) [PMID 11931768, 12628926, 14527417]; HDAC3 (CORUM) [PMID 10809664, 10944117, 11931768, 12628926, 14527417]; KDM4A (CORUM) [PMID 14527417]; KIF11 (CORUM) [PMID 14527417]; NCOR1 (CORUM) [PMID 11931768, 12628926, 14527417]; NCOR2 (CORUM) [PMID 10809664, 10944117, 12628926]; SIAH1 (CORUM) [PMID 11389839]; SKP1 (CORUM) [PMID 11389839]; TBL1XR1 (CORUM) [PMID 11931768, 12628926, 14527417]; TRIM33 (CORUM) [PMID 14527417]; ZBTB33 (CORUM) [PMID 14527417].